Gene list: Multiple acyl-CoA dehydrogenase deficiency
Species: Homo sapiens
Database: Enrichr library Jensen DISEASES
Set type: genes associated with a disease
Resource: http://diseases.jensenlab.org/

Genes (25):
ACAD8, ACAD9, ACADL, ACADM, ACADS, ACADSB, ACADVL, COQ2, COQ4, COQ6, COQ8A, COQ8B, COQ9, CPT2, ETFA, ETFB, ETFDH, PDSS1, PDSS2, RFK, SLC16A12, SLC25A20, SLC52A1, SLC52A3, TEAD2
